Organism: Homo sapiens
Source: Harmonizome dataset GAD Gene-Disease Associations
Set type: disease
Association: gene-disease associations curated from genetic association studies
Measurement: genetic association by data aggregation from genome-wide association and other genetic association studies

Genes (263):
ABCA1, ABCA8, ABCB1, ACAT2, ADGRL2, AFF2, AFF3, ANGPTL4, ANKS1B, ANO4, APOA1, APOB, APOC1, APOE, APP, AQP9, ARL15, ATF6, ATP10B, ATP8B4, ATRN, AUNIP, BORA, BTBD1, CACNA1D,
CALCR, CASS4, CCDC102B, CCDC190, CCNY, CDC42BPA, CDIN1, CERS6, CETP, CFAP54, CFAP69, CHI3L2, CLCN3, CLEC16A, CLEC1B, CLNK, CLUL1, CMIP, CMYA5, CNTN4, COBLL1, COL27A1, CRAT, CSMD1, CTIF,
DEFA3, DIAPH3, DIS3L2, DLC1, DLEU7, DLG2, DMD, DNAH11, DNAH5, DOCK6, DPEP2, DPEP3, DPP10, DPP6, DSCAML1, DTHD1, DUOX1, EDN3, EIF3H, EPB41L2, EPHA3, EPHA6, ERBB4, ERC2, F2,
FADS1, FADS2, FAH, FAM117B, FAM184A, FBN1, FBXL17, FLT1, FOXO3, FSTL5, GALNT2, GEMIN5, GIT2, GNA12, GPC5, GRID1, GRID2, GRIK2, HCRTR2, HEATR1, HECTD4, HERPUD1, HMGCR, HNF1A, HNF4A,
HNMT, HTR2A, IL20RA, INVS, ITGBL1, ITPK1, ITPR1, ITPRID2, KCNH7, KCTD10, KDSR, KHDRBS2, KIF26B, KLHL1, KLHL13, KLHL29, KLK14, KPNA4, KRTAP3-2, KYNU, LAMA2, LCAT, LINGO2, LIPC, LIPG,
LPIN2, LPL, LRFN5, LRIT3, MAML2, MAPKAP1, MCTP2, MCUB, MEGF10, MGAT1, MICU2, MID1, MMAB, MOB3B, MRTFB, MTRNR2L6, MTUS1, MTUS2, MYO10, MYO16, NCOA7, NECTIN2, NEGR1, NINL, NPAS3,
NPL, NR1H3, NRG3, NRXN1, NUBPL, NUFIP2, NUTF2, NXPH1, OAS3, OSTM1, PABPC4, PALLD, PAQR5, PARD3B, PAWR, PCDH15, PCIF1, PCSK2, PCSK7, PDE10A, PDE1A, PDE4B, PDE4D, PEBP4, PGS1,
PID1, PLEKHG1, PLS3, PLSCR4, PON1, POTEA, POU1F1, PPEF2, PPP2R2B, PRKN, PSKH1, PTPRD, PTPRM, QTMAN, RAB11B, RAB3GAP1, RAB3GAP2, RASSF8, RBFOX3, RBMS3, RFX7, RFX8, RHOF, RNF121, RNF157,
ROBO2, RORA, RTN4, SAMD4A, SBNO1, SCARB1, SCFD1, SCN3B, SEMA6D, SGCZ, SH3RF1, SHLD1, SHROOM4, SLC1A1, SLC28A3, SLC39A8, SLC7A14, SLIT2, SNX25, SORCS1, SPAG17, SS18, STARD3, SULT1B1, SYT1,
TANC1, TBL2, TBR1, TENM2, THSD7B, TMEM106B, TMEM120B, TMEM163, TMEM258, TMOD2, TMOD3, TOMM40, TRAPPC8, TRPM3, TRPS1, TTC21B, TTC39B, TUT7, UBE2L3, UNC5D, USH2A, USP34, VAPB, WDR3, WDR81,
WWC3, WWOX, XKR9, ZBTB20, ZNF236, ZNF257, ZNF492, ZNF568, ZNF57, ZNF664, ZNF780B, ZPR1, ZYG11B

Gene set: cholesterol, hdl
